Organism: Danio rerio
Source: ZFIN single-gene phenotypes, by affected structure or process
Aspect: zebrafish anatomy

Genes whose perturbation gives this phenotype (55):
- mecom (MDS1 and EVI1 complex locus): (decreased thickness) WT + MO2-mecom ZDB-PUB-121120-12
- koi: (chondrocyte neoplastic) koi<tl226d/tl226d> ZDB-PUB-970210-30
- pax9 (paired box 9): (decreased length) AB + MO1-pax9 ZDB-PUB-111027-51
- hdac4 (histone deacetylase 4): (hypertrophic) hdac4<aik3/+> (AB) ZDB-PUB-190116-6; (morphology) hdac4<aik3/aik3> (AB) ZDB-PUB-190116-6; (malformed) hdac4<aik3/aik3> (AB) ZDB-PUB-190116-6; 1 more
- extl3 (exostosin like glycosyltransferase 3): (morphology) extl3<tm70g/tm70g> ZDB-PUB-970210-29
- sox9a (SRY-box transcription factor 9a): (absent) sox9a<tw37/tw37> ZDB-PUB-970210-30
- prdm5 (PR domain containing 5): (decreased width) prdm5<hi61Tg/hi61Tg> ZDB-PUB-121120-12
- pes1 (pescadillo ribosomal biogenesis factor 1): (increased thickness) pes<hi2Tg/hi2Tg> ZDB-PUB-970207-3; (decreased length) pes<hi2Tg/hi2Tg> ZDB-PUB-970207-3
- mkks (MKKS centrosomal shuttling protein): (decreased size) WT + MO1-mkks ZDB-PUB-080501-6
- inka1a (inka box actin regulator 1a): (cranial cartilage decreased size) WT + MO1-inka1a ZDB-PUB-070303-29
- rerea (arginine-glutamic acid dipeptide (RE) repeats a): (decreased size) rerea<tb210/tb210> ZDB-PUB-970210-29; (decreased size) rerea<tw220c/tw220c> ZDB-PUB-970210-29
- chd7 (chromodomain helicase DNA binding protein 7): (decreased size) TU + MO3-chd7 ZDB-PUB-130830-6
- prdm16 (PR domain containing 16): (decreased thickness) WT + MO2-prdm16 ZDB-PUB-121120-12
- kat2a (lysine acetyltransferase 2A): (decreased amount) kat2a<co1007/co1007> (AB) ZDB-PUB-181115-3
- ham: (decreased length) ham<te296c/te296c> ZDB-PUB-970210-30; (decreased length) ham<to16/to16> ZDB-PUB-970210-30
- prdm1a (PR domain containing 1a, with ZNF domain): (decreased width) prdm1a<m805/m805> ZDB-PUB-121120-12; (decreased width) WT + MO2-prdm1a ZDB-PUB-121120-12; (shortened) prdm1a<m805/m805> ZDB-PUB-240309-3
- unm_tq235b: (decreased size) unm_tq235b<tq235b/tq235b> ZDB-PUB-970210-29
- hes4 (hes family bHLH transcription factor 4): (decreased size) her9<co66/co66> ZDB-PUB-221230-3
- pdgfra (platelet-derived growth factor receptor, alpha polypeptide): (decreased length) pdgfra<b1059/b1059> ZDB-PUB-160315-9
- smarca4a (SWI/SNF related BAF chromatin remodeling complex subunit ATPase 4a): (morphology) smarca4a<s481/s481> ZDB-PUB-151111-3
- ser: (decreased size) ser<tk18/tk18> ZDB-PUB-970210-29
- ids (iduronate 2-sulfatase): (decreased amount) ids<ia200/ia200> ZDB-PUB-190223-15
- dlx4b (distal-less homeobox 4b): (morphology) WT + MO2-dlx4b + MO3-dlx4b ZDB-PUB-150509-4; (decreased size) WT + MO2-dlx4b + MO3-dlx4b ZDB-PUB-150509-4
- tpo (thyroid peroxidase): (decreased height) tpo<zf3605/zf3605> (TU) ZDB-PUB-220405-2
- ext2 (exostosin glycosyltransferase 2): (decreased length) ext2<tw25e/tw25e> ZDB-PUB-970210-29; (increased thickness) ext2<tw25e/tw25e> ZDB-PUB-970210-29
- ahr2 (aryl hydrocarbon receptor 2): (structure) ahr2<hu3335/hu3335> ZDB-PUB-120117-13
- ttc8 (tetratricopeptide repeat domain 8): (decreased size) WT + MO3-ttc8 ZDB-PUB-080501-6
- bmp3 (bone morphogenetic protein 3): (morphology) WT + MO2-bmp3 ZDB-PUB-120813-6; (morphology) WT + MO1-bmp3 ZDB-PUB-120813-6
- gata3 (GATA binding protein 3): (lacks all parts of type neurocranial trabecula) AB + MO1-gata3 ZDB-PUB-130708-31; (decreased object quality) gata3<b1075/b1075> ZDB-PUB-210526-10; (lacks all parts of type neurocranial trabecula) gata3<b1075/b1075> (EKW) ZDB-PUB-130708-31; 1 more
- chaf1b (chromatin assembly factor 1, subunit B): (decreased size) chaf1b<t24412/t24412> (TU) ZDB-PUB-071227-18
- ndnf (neuron-derived neurotrophic factor): (morphology) WT + MO2-ndnf ZDB-PUB-130416-20
- plk1 (polo-like kinase 1 (Drosophila)): (malformed) plk1<hi1856Tg/hi1856Tg> ZDB-PUB-131121-26
- tfap2a (transcription factor AP-2 alpha): (decreased size) tfap2a<ts213/ts213> ZDB-PUB-970210-29
- zic1 (zic family member 1 (odd-paired homolog, Drosophila)): (bone growth process quality) zf132Tg + CRISPR10-zic1 + CRISPR2-zic1 + CRISPR9-zic1 ZDB-PUB-230705-35
- cyp26b1 (cytochrome P450 family 26 subfamily B member 1): (malformed) WT + MO3-cyp26b1 ZDB-PUB-070711-40
- b3galt6 (beta-1,3-galactosyltransferase 6): (deformed) b3galt6<cmg20/cmg20> ZDB-PUB-201229-37
- gnptab (N-acetylglucosamine-1-phosphate transferase subunits alpha and beta): (blunt) WT + MO2-gnptab ZDB-PUB-091023-51; (blunt) WT + MO1-gnptab ZDB-PUB-091023-51
- tgfb3 (transforming growth factor, beta 3): (decreased size) SING + MO3-tgfb3 ZDB-PUB-100427-5; (decreased size) SING + MO1-tgfb3 + MO2-tgfb3 ZDB-PUB-100427-5; (decreased size) SING + MO2-tgfb3 ZDB-PUB-100427-5; 1 more
- unm_to259b: (decreased length) unm_to259b<to259b/to259b> ZDB-PUB-970210-30
- cnbpa (CCHC-type zinc finger, nucleic acid binding protein a): (cartilage element decreased size) WT + MO2-cnbpa ZDB-PUB-111027-14
- knz: (decreased size) knz<tft78/tft78> (AB) ZDB-PUB-110119-23
- runx3 (RUNX family transcription factor 3): (anterior region aplastic) WT + MO1-runx3 ZDB-PUB-121206-47
- fam20b (FAM20B glycosaminoglycan xylosylkinase): (anterior region hypoplastic) fam20b<b1127/b1127> (AB) ZDB-PUB-110914-16
- rptor (regulatory associated protein of MTOR, complex 1): (decreased length) rptor<au93/au93> (AB) ZDB-PUB-240322-2
- esf1 (ESF1 nucleolar pre-rRNA processing protein): (dorsal region absent) esf1<ouc5/ouc5> (TU) ZDB-PUB-180804-5; (dorsal region absent) esf1<ouc3/ouc3> (TU) ZDB-PUB-180804-5; (dorsal region absent) esf1<ouc4/ouc4> (TU) ZDB-PUB-180804-5
- ip6k2a (inositol hexakisphosphate kinase 2a): (anterior region deformed) WT + MO3-ip6k2a ZDB-PUB-101101-11; (anterior region decreased size) WT + MO3-ip6k2a ZDB-PUB-101101-11
- dul: (decreased size) dul<tu45/tu45> ZDB-PUB-970210-29
- ints7 (integrator complex subunit 7): (shape) ints7<hi1548Tg/hi1548Tg> ZDB-PUB-020521-9
- kat2b (lysine acetyltransferase 2B): (decreased amount) kat2b<co1008/co1008> (AB) ZDB-PUB-181115-3
- smad5 (SMAD family member 5): (neural crest cell decreased amount) smad5<b1100/b1100> ZDB-PUB-210526-10
- ocrl (OCRL inositol polyphosphate-5-phosphatase): (decreased length) AB/TL + MO3-ocrl ZDB-PUB-120111-34
- pold1 (polymerase (DNA directed), delta 1, catalytic subunit): (decreased size) pold1<tf21c/tf21c> ZDB-PUB-970210-29
- sec13 (SEC13 homolog, nuclear pore and COPII coat complex component): (malformed) WT + MO2-sec13 ZDB-PUB-080826-30; (malformed) WT + MO1-sec13 ZDB-PUB-080826-30
- ipo8 (importin 8): (decreased distribution) ipo8<idv8/idv8> (TU) ZDB-PUB-210520-9
- atg7 (ATG7 autophagy related 7 homolog (S. cerevisiae)): (decreased length) atg7<sa14768/sa14768> (AB) ZDB-PUB-240322-2

Further genes annotated to more specific terms (149):
- rnf2 (ring finger protein 2)
- nolc1 (nucleolar and coiled-body phosphoprotein 1)
- polr1a (RNA polymerase I subunit A)
- sp7 (Sp7 transcription factor)
- tgfb2 (transforming growth factor, beta 2)
- chn
- adarb1a (adenosine deaminase RNA specific B1a)
- wnt9b (wingless-type MMTV integration site family, member 9B)
- itpr1b (inositol 1,4,5-trisphosphate receptor, type 1b)
- meox1 (mesenchyme homeobox 1)
- loxl3b (lysyl oxidase like 3b)
- zic2a (zic family member 2 (odd-paired homolog, Drosophila), a)
- frzb (frizzled related protein)
- fzd7a (frizzled class receptor 7a)
- pappa2 (pappalysin 2)
- spns2 (SPNS lysolipid transporter 2, sphingosine-1-phosphate)
- foxh1 (forkhead box H1)
- sema3e (sema domain, immunoglobulin domain (Ig), short basic domain, secreted, (semaphorin) 3E)
- pknox1.1 (pbx/knotted 1 homeobox 1.1)
- nansa (N-acetylneuraminic acid synthase a)
- fgf20b (fibroblast growth factor 20b)
- tshz2 (teashirt zinc finger homeobox 2)
- foxd3 (forkhead box D3)
- nsd2 (nuclear receptor binding SET domain protein 2)
- fzd6 (frizzled class receptor 6)
- ostn (osteocrin)
- unm_tx224
- panx3 (pannexin 3)
- uchl3 (ubiquitin carboxyl-terminal esterase L3 (ubiquitin thiolesterase))
- fgfr2 (fibroblast growth factor receptor 2)
- nucleolin (nucleolin multifunctional protein)
- thi
- usp25 (ubiquitin specific peptidase 25)
- vgll2a (vestigial-like family member 2a)
- casr (calcium sensing receptor)
- polr1c (RNA polymerase I and III subunit C)
- rax (retina and anterior neural fold homeobox)
- kmt2d (lysine methyltransferase 2D)
- josd1 (Josephin domain containing 1)
- disp1 (dispatched RND transporter family member 1)
- faf1 (Fas associated factor 1)
- usp5 (ubiquitin specific peptidase 5 (isopeptidase T))
- usp24 (ubiquitin specific peptidase 24)
- alx3 (ALX homeobox 3)
- lrp5 (low density lipoprotein receptor-related protein 5)
- usp20 (ubiquitin specific peptidase 20)
- specc1lb (sperm antigen with calponin homology and coiled-coil domains 1-like b)
- gdf11 (growth differentiation factor 11)
- ccn2a (cellular communication network factor 2a)
- dzip1 (DAZ interacting zinc finger protein 1)
- fgf8a (fibroblast growth factor 8a)
- col1a1a (collagen, type I, alpha 1a)
- col1a2 (collagen, type I, alpha 2)
- dvl2 (dishevelled segment polarity protein 2)
- col11a2 (collagen, type XI, alpha 2)
- gria2a (glutamate ionotropic receptor AMPA type subunit 2a)
- taf1 (TAF1 RNA polymerase II, TATA box binding protein (TBP)-associated factor)
- nkx3-2 (NK3 homeobox 2)
- sox9b (SRY-box transcription factor 9b)
- nomo (nodal modulator)
- cygb1 (cytoglobin 1)
- gpc4 (glypican 4)
- uxs1 (UDP-glucuronate decarboxylase 1)
- usp39 (ubiquitin specific peptidase 39)
- tnfaip3 (tumor necrosis factor, alpha-induced protein 3)
- col1a1b (collagen, type I, alpha 1b)
- arl6ip1 (ARL6 interacting reticulophagy regulator 1)
- usp48 (ubiquitin specific peptidase 48)
- gli1 (GLI family zinc finger 1)
- rspo3 (R-spondin 3)
- pcdh19 (protocadherin 19)
- fosab (Fos proto-oncogene, AP-1 transcription factor subunit b)
- usp18 (ubiquitin specific peptidase 18)
- shox (shox homeobox)
- noc
- adamts2a (ADAM metallopeptidase with thrombospondin type 1 motif, 2a)
- rabl3 (RAB, member of RAS oncogene family-like 3)
- dlx1a (distal-less homeobox 1a)
- usp44 (ubiquitin specific peptidase 44)
- alx1 (ALX homeobox 1)
- fgfr3 (fibroblast growth factor receptor 3)
- shoc2 (SHOC2 leucine rich repeat scaffold protein)
- gad1b (glutamate decarboxylase 1b)
- cyld2 (cylindromatosis (turban tumor syndrome) 2)
- dlx2a (distal-less homeobox 2a)
- taf5 (TAF5 RNA polymerase II, TATA box binding protein (TBP)-associated factor)
- tasp1 (taspase, threonine aspartase, 1)
- med14 (mediator complex subunit 14)
- lit
- bap1 (BRCA1 associated deubiquitinase 1)
- zfhx4 (zinc finger homeobox 4)
- mmp14b (matrix metallopeptidase 14b (membrane-inserted))
- gli2a (GLI family zinc finger 2a)
- fgf20a (fibroblast growth factor 20a)
- tinagl1 (tubulointerstitial nephritis antigen-like 1)
- mir140 (microRNA 140)
- wnt3a (wingless-type MMTV integration site family, member 3A)
- s1pr2 (sphingosine-1-phosphate receptor 2)
- cpsf4 (cleavage and polyadenylation specific factor 4)
- boc (BOC cell adhesion associated, oncogene regulated)
- wnt9a (wingless-type MMTV integration site family, member 9A)
- dmrt2b (doublesex and mab-3 related transcription factor 2b)
- clcn7 (Cl-/H+ antiporter 7)
- usp15 (ubiquitin specific peptidase 15)
- cyld (CYLD lysine 63 deubiquitinase)
- foxe1 (forkhead box E1)
- duk
- pdgfaa (platelet-derived growth factor alpha polypeptide a)
- mynn (myoneurin)
- crispld2 (cysteine rich secretory protein LCCL domain containing 2)
- cops6 (COP9 signalosome subunit 6)
- nr3c1 (nuclear receptor subfamily 3, group C, member 1 (glucocorticoid receptor))
- elf3 (E74 like ETS transcription factor 3)
- eif3f (eukaryotic translation initiation factor 3, subunit F)
- lrp13b (low-density lipoprotein receptor related-protein 13 b)
- pitx2 (paired-like homeodomain 2)
- ift80 (intraflagellar transport 80 homolog (Chlamydomonas))
- skib (SKI proto-oncogene b)
- lyo
- foxi1 (forkhead box i1)
- leo1 (LEO1 component of Paf1/RNA polymerase II complex)
- mir27a (microRNA 27a)
- tshba (thyroid stimulating hormone subunit beta a)
- capzb (capping actin protein of muscle Z-line subunit beta)
- rbm24a (RNA binding motif protein 24a)
- polr1d (RNA polymerase I and III subunit D)
- tcf7l1a (transcription factor 7 like 1a)
- fgf10a (fibroblast growth factor 10a)
- pkdccb (protein kinase domain containing, cytoplasmic b)
- unm_t31259
- phf8 (PHD finger protein 8)
- kdm6a (lysine demethylase 6A)
- bil
- eftud2 (elongation factor Tu GTP binding domain containing 2)
- enpp1 (ectonucleotide pyrophosphatase/phosphodiesterase 1)
- chsy1 (chondroitin sulfate synthase 1)
- smchd1 (structural maintenance of chromosomes flexible hinge domain containing 1)
- esr1 (estrogen receptor 1)
- bmp1a (bone morphogenetic protein 1a)
- trpm7 (transient receptor potential cation channel, subfamily M, member 7)
- gpatch3 (G-patch domain containing 3)
- colec11 (collectin subfamily member 11)
- wnt5b (wingless-type MMTV integration site family, member 5b)
- hmgcrb (3-hydroxy-3-methylglutaryl-CoA reductase b)
- tbx1 (T-box transcription factor 1)
- macc1 (MET transcriptional regulator MACC1)
- disc1 (DISC1 scaffold protein)
- vcpip1 (valosin containing protein (p97)/p47 complex interacting protein 1)
- msmo1 (methylsterol monooxygenase 1)

Phenotype: neurocranium
Anatomical cluster that is the regional skeletal system surrounding the brain.
Identifier: ZFA:0001580
Synonyms: braincase
Parent terms: is a anatomical cluster; part of cranium
Child terms with annotated genes: orbitosphenoid (2); basioccipital (2); parietal bone (4); frontal bone (5); parasphenoid (29); pterotic (1); exoccipital (2); neurocranial trabecula (82); ethmoid cartilage (137); parachordal cartilage (20); basal plate cartilage (3); auditory capsule (7); epiphyseal bar (1); occipital arch cartilage (2); trabecula cranii (37); trabecula communis (10); cranial vault (18); lateral basicapsular commissure (1); early palate (144)
